Organism: Mus musculus
Source: Gene Ontology annotations
Aspect: biological process
Evidence codes: IBA biological aspect of ancestor; IDA direct assay; IEA electronic annotation; ISO sequence orthology

Genes annotated directly (1):
- Park7 (Parkinson disease (autosomal recessive, early onset) 7): involved in, IDA PMID:22523093; IBA; IEA; ISO

GO term: glycolate biosynthetic process
The chemical reactions and pathways resulting in the formation of glycolate, the anion of hydroxyethanoic acid (glycolic acid).
Identifier: GO:0046295
Synonyms: glycolate anabolism; glycolate biosynthesis; glycolate formation; glycolate synthesis
Parent terms: is a glycolate metabolic process; is a primary alcohol biosynthetic process; is a monocarboxylic acid biosynthetic process
